# NEDD8 ligase activity (GO:0061663)

Organism: Homo sapiens
Source: miEAA, GO Annotations indirect mature

microRNAs (214):
hsa-let-7a-3p, hsa-let-7b-3p, hsa-let-7c-5p, hsa-let-7f-1-3p, hsa-let-7f-2-3p, hsa-miR-106a-5p, hsa-miR-106b-5p, hsa-miR-1185-1-3p, hsa-miR-1185-2-3p, hsa-miR-1225-3p, hsa-miR-1228-5p, hsa-miR-1233-3p, hsa-miR-1252-5p, hsa-miR-1255a, hsa-miR-1255b-5p, hsa-miR-127-5p, hsa-miR-1270, hsa-miR-1273h-5p, hsa-miR-1278, hsa-miR-1297, hsa-miR-1305, hsa-miR-1322, hsa-miR-1324, hsa-miR-143-3p, hsa-miR-145-5p,
hsa-miR-149-3p, hsa-miR-17-5p, hsa-miR-185-5p, hsa-miR-188-3p, hsa-miR-18b-5p, hsa-miR-192-3p, hsa-miR-194-5p, hsa-miR-200c-5p, hsa-miR-202-3p, hsa-miR-205-3p, hsa-miR-2052, hsa-miR-208a-3p, hsa-miR-208b-3p, hsa-miR-20a-5p, hsa-miR-20b-5p, hsa-miR-2113, hsa-miR-218-5p, hsa-miR-221-3p, hsa-miR-222-3p, hsa-miR-223-3p, hsa-miR-224-3p, hsa-miR-2276-5p, hsa-miR-25-3p, hsa-miR-26a-5p, hsa-miR-26b-5p,
hsa-miR-29a-3p, hsa-miR-29b-3p, hsa-miR-29c-3p, hsa-miR-300, hsa-miR-30b-3p, hsa-miR-3117-5p, hsa-miR-3125, hsa-miR-3136-5p, hsa-miR-3145-5p, hsa-miR-3190-5p, hsa-miR-32-5p, hsa-miR-330-3p, hsa-miR-331-3p, hsa-miR-335-3p, hsa-miR-335-5p, hsa-miR-339-5p, hsa-miR-340-5p, hsa-miR-3606-5p, hsa-miR-3609, hsa-miR-3614-5p, hsa-miR-3617-5p, hsa-miR-3620-3p, hsa-miR-363-3p, hsa-miR-3658, hsa-miR-3662,
hsa-miR-367-3p, hsa-miR-3689a-3p, hsa-miR-3689b-3p, hsa-miR-3689c, hsa-miR-3692-3p, hsa-miR-376c-3p, hsa-miR-381-3p, hsa-miR-3916, hsa-miR-3926, hsa-miR-3929, hsa-miR-410-3p, hsa-miR-425-5p, hsa-miR-4266, hsa-miR-4269, hsa-miR-4272, hsa-miR-4282, hsa-miR-4306, hsa-miR-4307, hsa-miR-432-5p, hsa-miR-4433a-3p, hsa-miR-4433b-3p, hsa-miR-4439, hsa-miR-4465, hsa-miR-4470, hsa-miR-4486,
hsa-miR-4504, hsa-miR-4513, hsa-miR-4514, hsa-miR-4531, hsa-miR-4537, hsa-miR-4635, hsa-miR-4644, hsa-miR-4649-5p, hsa-miR-4666a-3p, hsa-miR-4683, hsa-miR-4692, hsa-miR-4694-3p, hsa-miR-4697-3p, hsa-miR-4711-3p, hsa-miR-4728-5p, hsa-miR-4729, hsa-miR-4742-5p, hsa-miR-4776-3p, hsa-miR-4786-5p, hsa-miR-4789-5p, hsa-miR-4793-3p, hsa-miR-4797-5p, hsa-miR-483-3p, hsa-miR-484, hsa-miR-496,
hsa-miR-499a-5p, hsa-miR-500a-3p, hsa-miR-5010-3p, hsa-miR-504-5p, hsa-miR-508-5p, hsa-miR-5187-3p, hsa-miR-5192, hsa-miR-519d-3p, hsa-miR-522-3p, hsa-miR-526b-3p, hsa-miR-526b-5p, hsa-miR-541-3p, hsa-miR-542-3p, hsa-miR-548ah-5p, hsa-miR-548at-5p, hsa-miR-548s, hsa-miR-550a-3p, hsa-miR-552-5p, hsa-miR-556-5p, hsa-miR-5580-3p, hsa-miR-561-3p, hsa-miR-5680, hsa-miR-5682, hsa-miR-5696, hsa-miR-571,
hsa-miR-579-3p, hsa-miR-590-3p, hsa-miR-605-5p, hsa-miR-6074, hsa-miR-6089, hsa-miR-610, hsa-miR-6126, hsa-miR-6134, hsa-miR-620, hsa-miR-641, hsa-miR-642a-5p, hsa-miR-6499-3p, hsa-miR-6500-3p, hsa-miR-6502-3p, hsa-miR-6505-5p, hsa-miR-6508-5p, hsa-miR-651-3p, hsa-miR-6512-3p, hsa-miR-6516-5p, hsa-miR-654-5p, hsa-miR-656-3p, hsa-miR-661, hsa-miR-664b-3p, hsa-miR-6715b-5p, hsa-miR-6720-5p,
hsa-miR-6729-5p, hsa-miR-6758-3p, hsa-miR-6779-5p, hsa-miR-6780a-5p, hsa-miR-6785-5p, hsa-miR-6799-5p, hsa-miR-6808-3p, hsa-miR-6817-3p, hsa-miR-6849-3p, hsa-miR-6855-3p, hsa-miR-6857-3p, hsa-miR-6859-5p, hsa-miR-6864-5p, hsa-miR-6865-3p, hsa-miR-6871-3p, hsa-miR-6873-3p, hsa-miR-6875-3p, hsa-miR-6879-3p, hsa-miR-6883-5p, hsa-miR-6888-5p, hsa-miR-6892-3p, hsa-miR-7106-5p, hsa-miR-7110-3p, hsa-miR-758-3p, hsa-miR-766-3p,
hsa-miR-767-5p, hsa-miR-7703, hsa-miR-7843-3p, hsa-miR-7850-5p, hsa-miR-8055, hsa-miR-8067, hsa-miR-92a-3p, hsa-miR-92b-3p, hsa-miR-93-5p, hsa-miR-935, hsa-miR-939-3p, hsa-miR-944, hsa-miR-95-5p, hsa-miR-98-3p
